# D-galactonate catabolic process

Organism: Pseudomonas aeruginosa PAO1
Source: Gene Ontology annotations
Aspect: biological process
Evidence codes: IBA biological aspect of ancestor

The chemical reactions and pathways resulting in the breakdown of D-galactonate, the anion of D-galactonic acid.

Genes annotated directly (1):
- PA4041 (hypothetical protein): involved in, IBA

Identifier: GO:0034194
Synonyms: D-galactonate breakdown; D-galactonate catabolism; D-galactonate degradation
Parent terms: is a carbohydrate catabolic process; is a aldonic acid catabolic process
